Organism: Homo sapiens
Source: ChEA3 tissue library, osteoblast
Content: genes co-expressed with the factor in samples of this tissue

Co-expressed genes (300):
CTD-2049O17.1, RP11-210L7.1, ALG1L14P, APOOP4, ARF4P4, B4GALNT2P1, BNIP3P23, CCNHP1, CFTRP1, MRPS35P2, MTCYBP11, OR2L6P, OR2V1, OR5H7P, RBM48P1, RP11-265D20.1, RP11-342A23.1, RP11-585K6.2, RP11-856M7.7, AC063979.1, ASH2LP1, NDUFS5P2, OR13C5, RP11-325O24.1, RP11-440D17.2,
CFL1P7, CTD-2309H9.4, GSTA11P, QTRT1P1, RP11-790I12.4, TRBV24OR9-2, IL36B, AC018512.1, OOSP1, CLEC19A, DCDC2C, C3orf85, CUBNP2, SPRR2A, IL36RN, FBXL16, TRBV30, RP13-977E11.1, SPANXN3, MEMO1P4, MORC1, PGAM1P1, SOX17, HTR2C, GUCA1C,
RP11-383B24.3, AC009518.3, OR9I2P, CNOT4P1, RP11-419M24.4, RAP1GAP, RP11-84O12.3, PNLIPRP3, OOSP2, RP11-407A16.1, HSPD1P14, CYLC1, MTATP6P31, OR4C15, RP11-131O15.2, VDAC1P10, KCNA3, RP11-299H22.3, MTND4P5, MTHFD2P3, IL36A, CEACAMP7, CYP11B2, SLC45A2, RP1-253B10.1,
SERPINA9, TRIM51HP, RP11-261B23.1, RP11-747H12.1, SMCO3, DIRC1, KCTD4, ODAPH, MTCO3P24, AKR1C5P, ADAMDEC1, CXCL9, RP11-529A4.4, CTD-2320J21.1, AC010731.4, KIF1A, CEACAMP10, LRRN3, THEM7P, NAP1L2, RPL17P12, IMMP1LP2, AC009237.17, AC009238.7, SOD1P3,
RP11-521D12.4, VIPR1, SUPT20HL2, ENTHD1, RP11-93L14.1, TM4SF19, EEF1A1P31, NR3C2, HCN4, RP11-241F15.9, OR4A16, RP11-151H2.1, KRTAP2-4, CDHR1, SOD1P2, MUC7, RP11-109G23.1, SERPINA12, FTH1P6, SERPINB2, AC073135.7, SEPTIN14P13, SEPTIN14P3, SEPT14P9, ANKRD34B,
CTD-2028E8.1, RALA, FRG2MP, RP11-178H8.3, AC073387.2, GRIA4, SIGLEC6, AC023347.2, IL1RAPL1, DDX39BP2, HAO1, SIGLEC18P, DBX1, SLCO2B1, ZPR1P1, SCIN, OR13G1, HMGB3P8, CYB561A3, ATP8A2, HSF2BP, GPR27, RXFP3, RP3-455H14.1, CDH19,
EPHX4, LRTM1, SIGLEC9, P2RY10, RP11-126O22.5, SCG2, LCP1, RSL24D1P9, FOLR3, CCRL2, NXNP1, MOSPD1, GIPC2, MINAR2, SLC25A3P1, CD36, ELAVL3, CEACAMP11, ADAMTS18, HMGN1P14, MTHFD2P1, OPRK1, PCDHA13, SLC17A6, PPM1N,
COL6A6, RP11-93O17.2, PCLO, PNPLA3, RPS3AP46, AC008686.1, STOX2, PPP2R2C, HS3ST2, ABC7-42418200C9.1, GCM1, ADGRB1, DNAH5, MPZL3, CDH10, PTPRR, CHST5, KCTD8, FFAR2, RRAGD, NIFKP4, ZNF175, MSI1, FOXB1, RP11-350G24.2,
FGF8, H3C4, GRM3, NANOGP7, HDAC9, GNAT3, DPP6, KLF2P3, NPM1P49, ADCY5, NRK, RP11-59E19.3, RP11-43P5.1, SLC11A2, PPFIA3, CAMK2B, PRNP, FAM174B, LACTB, SCUBE1, RGS3, ATP6V0A4, NOVA1, RP11-113I24.1, ITGA2,
PGAM1P4, EFR3B, RPS6P21, EPGN, VAX1, CH507-42P11.2, RP11-72M10.4, ATP6V1H, KLHL1, ATP6V0E1, P2RY1, HNF1B, EHF, AF146191.1, TRAV29DV5, GNPTAB, AC004386.4, AC139712.2, VSTM2B, NETO1, ASAH1, SYT3, SNX18P3, RP13-395E19.2, PTPRB,
SLC25A48, DUSP3, LONRF3, CD24P4, SNX10, ANKS1B, TREML4, RFLNA, OR8B5P, PIGV, KLLN, AC097463.1, KCNA2, TTC29, CENPVL1, RP11-141O19.1, LIMK2, DUSP26, UBTFL6, GPRC5C, RPS4XP2, AC003958.1, KRT41P, ABCB10P4, IFNK,
RP1-136J15.1, HGD, PNMA6A, RP11-564P9.1, RP11-364B14.3, CYLD, AC083855.5, DCBLD2, AC073055.2, GRM5, GABRA5, ADAM21, GPR35, TBR1, CXADR, CTD-2285G11.1, NALF2, OR10AC1, DTX1, RPGRIP1, AGGF1P2, DPYS, ENTPD3, CELF4, PALM2AKAP2

Transcription factor: TFEC (transcription factor EC)
